# LEXIBULIN

Organism: Homo sapiens
Source: DGIdb

Targets (15):
- TUBA1A (tubulin alpha 1a): inhibitor; ChEMBL
- TUBA1B (tubulin alpha 1b): inhibitor; ChEMBL
- TUBA1C (tubulin alpha 1c): inhibitor; ChEMBL
- TUBA3C (tubulin alpha 3c): inhibitor; ChEMBL
- TUBA3E (tubulin alpha 3e): inhibitor; ChEMBL
- TUBA4A (tubulin alpha 4a): inhibitor; ChEMBL
- TUBB (tubulin beta class I): inhibitor; ChEMBL
- TUBB1 (tubulin beta 1 class VI): inhibitor; ChEMBL
- TUBB2A (tubulin beta 2A class IIa): inhibitor; ChEMBL
- TUBB2B (tubulin beta 2B class IIb): inhibitor; ChEMBL
- TUBB3 (tubulin beta 3 class III): inhibitor; ChEMBL
- TUBB4A (tubulin beta 4A class IVa): inhibitor; ChEMBL
- TUBB4B (tubulin beta 4B class IVb): inhibitor; ChEMBL
- TUBB6 (tubulin beta 6 class V): inhibitor; ChEMBL
- TUBB8 (tubulin beta 8 class VIII): inhibitor; ChEMBL
